Organism: Danio rerio
Source: Alliance of Genome Resources disease annotations
Evidence codes: IEA electronic annotation

Associated genes (1):
- cp (ceruloplasmin): implicated via orthology, IEA based on CP (Hsa), Cp (Mmu)

Disease: aceruloplasminemia
An iron metabolism disease that has material basis in a mutation in the ceruloplasmin gene characterized by progressive neurodegeneration of the retina and basal ganglia and diabetes mellitus.
Identifier: DOID:0050711
Synonyms: CP-RELATED CONDITION; DEFICIENCY OF FERROXIDASE; familial apoceruloplasmin deficiency; hereditary hypoceruloplasminemia; NBIA10; neurodegeneration with brain iron accumulation-10
Parent terms: is a autosomal recessive disease; is a neurodegenerative disease; is a iron metabolism disease; is a inherited metabolic disorder
